# positive regulation of cardiac muscle cell differentiation

Organism: Bos taurus
Source: Gene Ontology annotations
Aspect: biological process
Evidence codes: IEA electronic annotation; ISS sequence or structural similarity

Any process that activates or increases the frequency, rate or extent of cardiac muscle cell differentiation.

Genes annotated directly (1):
- MEF2C (myocyte enhancer factor 2C): involved in, ISS

Genes annotated directly: involved in, IEA (4):
- ARRB2 (arrestin beta 2)
- MYOCD (myocardin)
- TGFB1 (transforming growth factor beta 1)
- GSK3B (glycogen synthase kinase 3 beta)

Further genes annotated to more specific terms (1):
BMP4

Identifier: GO:2000727
Synonyms: positive regulation of cardiomyocyte differentiation
Parent terms: is a positive regulation of striated muscle cell differentiation; is a positive regulation of cardiocyte differentiation; is a regulation of cardiac muscle cell differentiation
Regulates: positively regulates cardiac muscle cell differentiation
Child terms with annotated genes: positive regulation of cardiac muscle fiber development (1)
